neuron projection guidance
Homo sapiens, Harmonizome dataset GO Biological Process Annotations 2015

The process in which the migration of a neuron projection is directed to a specific target site in response to a combination of attractive and repulsive cues. (Gene Ontology, GO_0097485)

Link: http://amigo.geneontology.org/amigo/term/GO:0097485
Set type: biological process

Genes (403):
ABL1, ABL2, ABLIM1, ABLIM2, ABLIM3, ACTB, ACTG1, ACTR2, ACTR3, ADAM10, AGAP2, AGRN, ALCAM, ANK1, ANK2, ANK3, ANOS1, AP2A1, AP2A2, AP2B1, AP2M1, AP2S1, APBB1, APBB2, APH1A,
APH1B, ARHGAP35, ARHGAP39, ARHGEF11, ARHGEF12, ARHGEF28, ARHGEF7, ARPC1A, ARPC2, ARPC3, ARPC5, ARTN, ARX, ATOH1, B3GNT1, B3GNT2, BCL11B, BDNF, BMP7, BMPR1B, BOC, CACNA1C, CACNA1D, CACNA1G, CACNA1H,
CACNA1I, CACNA1S, CACNB1, CACNB2, CACNB3, CACNB4, CAP1, CAP2, CD24, CD72, CDC42, CDH4, CDK1, CDK5, CDK5R1, CFL1, CHL1, CHN1, CLASP1, CLASP2, CLTA, CNTN1, CNTN2, CNTN4, CNTN6,
CNTNAP1, COL2A1, COL3A1, COL4A1, COL4A2, COL4A3, COL4A4, COL4A5, COL5A1, COL5A2, COL5A3, COL6A1, COL6A2, COL6A3, COL9A1, COL9A2, COL9A3, CREB1, CRMP1, CRPPA, CSNK2A1, CSNK2A2, CSNK2B, CXCL12, CXCR4,
DAG1, DCC, DCX, DLG1, DLG3, DLG4, DLX5, DNM1, DOCK1, DPYSL2, DPYSL3, DPYSL4, DPYSL5, DRAXIN, DRGX, DVL1, EFNA1, EFNA2, EFNA3, EFNA4, EFNA5, EFNB1, EFNB2, EFNB3, EGFR,
EGR2, ENAH, EPHA1, EPHA10, EPHA2, EPHA3, EPHA4, EPHA5, EPHA6, EPHA7, EPHA8, EPHB1, EPHB2, EPHB3, EPHB4, EPHB6, ERBB2, ETV1, ETV4, EVL, EXT1, EZR, FARP2, FES, FEZ1,
FEZ2, FEZF1, FEZF2, FGF8, FGFR1, FLRT2, FLRT3, FOXD1, FYN, FZD3, GAS1, GATA3, GBX1, GBX2, GDF7, GDNF, GFRA1, GFRA3, GIT1, GLI2, GLI3, GPC1, GRB2, GRIN1, GRIN2B,
GSK3B, HJV, HOXA1, HOXA2, HRAS, HSP90AA1, HSP90AB1, HSPA8, ISL1, ISL2, ITGA1, ITGA10, ITGA2, ITGA2B, ITGA5, ITGA9, ITGAV, ITGB1, ITGB3, ITSN1, KALRN, KCNQ2, KCNQ3, KIF4A, KIF4B,
KIF5A, KIF5B, KIF5C, KLF7, KRAS, L1CAM, LAMA1, LAMA2, LAMB1, LAMB2, LAMC1, LGI1, LHX1, LHX2, LHX3, LHX4, LHX9, LIMK1, LMX1A, LYN, MAP2K1, MAP2K2, MAPK1, MAPK3, MAPK8IP3,
MATN2, MET, MMP2, MMP9, MNX1, MYCBP2, MYH10, MYH11, MYH14, MYH9, MYL12A, MYL12B, MYL6, MYL9, MYO10, NCAM1, NCAN, NCK1, NCK2, NCSTN, NECTIN1, NEO1, NEUROG2, NFASC, NFIB,
NGEF, NGFR, NKX2-1, NOG, NR4A3, NRAS, NRCAM, NRP1, NRP2, NRTN, NRXN1, NRXN3, NTF3, NTN1, NTN3, NTN4, NTRK1, NUMB, OPHN1, OR10A4, OR8A1, OTX2, PAK1, PAK2, PAK3,
PAX6, PGRMC1, PIP5K1C, PITPNA, PLA2G10, PLCG1, PLXNA1, PLXNA2, PLXNA3, PLXNA4, PLXNB1, PLXNB3, PLXNC1, PLXND1, POU4F2, POU4F3, PRKCQ, PRNP, PSEN2, PSENEN, PSPN, PTK2, PTPN11, PTPRA, PTPRC,
PTPRM, PTPRO, RAC1, RAC2, RAF1, RANBP9, RASA1, RELN, RGMA, RGMB, RHOA, RHOB, RHOC, RHOG, RND1, ROBO1, ROBO2, ROBO3, ROCK1, ROCK2, RPS6KA1, RPS6KA2, RPS6KA3, RPS6KA4, RPS6KA5,
RPS6KA6, RRAS, RUNX3, RYK, SCN1B, SCN5A, SDC2, SDCBP, SEMA3A, SEMA3B, SEMA3C, SEMA3E, SEMA3F, SEMA4A, SEMA4D, SEMA4F, SEMA5A, SEMA6A, SEMA6C, SEMA6D, SEMA7A, SH3GL2, SHH, SHTN1, SIAH1,
SIAH2, SLIT1, SLIT2, SLIT3, SMAD4, SOS1, SOS2, SPON2, SPTA1, SPTAN1, SPTB, SPTBN1, SPTBN2, SPTBN4, SPTBN5, SRC, SRGAP1, SRGAP2, ST8SIA2, ST8SIA4, TBR1, TGFB2, TIAM1, TLN1, TNR,
TREM2, TRIO, TRPC1, TRPC3, TRPC4, TRPC5, TRPC6, TRPC7, TTC8, TUBB3, TYROBP, UNC5A, UNC5B, UNC5C, UNC5D, USP33, VASP, VAV2, VAV3, VAX1, VEGFA, WASL, WNT3, WNT3A, WNT5A,
YES1, YWHAB, ZIC2
